BCL6B (BCL6B transcription repressor)
Homo sapiens, ChEA3, Enrichr query co-occurrence library

Content: the 300 genes that most often appear with the factor in gene lists submitted for enrichment analysis

Co-occurring genes (299):
CD93, CDH5, TIE1, DLEC1, KDR, TINAGL1, PXDN, EGR1, CD34, FOS, FLT1, ADAMTS1, ESAM, BHLHE40, MCAM, APLNR, CLDN5, COL1A1, DDR2, VWF, COL4A1, TEK, AURKB, ATF3, GNG11,
CXCL10, HOOK2, ETS1, KLF4, CDKN1A, SOX18, LRRC32, NR4A1, COL4A2, NES, CCND1, PLVAP, SERPINE1, ARHGEF15, JUNB, STAB1, ENG, CCN2, ROBO4, RASIP1, RAMP2, COL3A1, NID1, KLF2, EPAS1,
THBD, EDNRB, SOX17, CCN1, MMP2, EMCN, FLI1, CXCR4, APOLD1, IGFBP3, ICAM1, IGFBP4, NPR1, CXCL12, ECSCR, PTP4A3, AKAP12, FLT4, FBN1, SOX7, PCDH12, JUN, IGFBP5, FN1, DLL4,
ERG, PLXND1, MMRN2, ID1, ACTA2, S1PR1, FGD5, COL6A2, RHOJ, ADGRF5, SPRY4, SHE, FOSL2, CCND2, VSIG2, PECAM1, PDGFB, VIM, TIMP3, ANGPTL4, COL6A3, COL15A1, CAV1, TAGLN, THBS1,
MYC, FOSB, NANOS3, HSPG2, ADCY4, LAMA4, NCOA3, ID3, HIC1, DUSP12, GJA4, PTPRB, NOTCH4, GADD45B, SPARC, CLEC14A, DPYSL3, GIMAP4, BGN, MAFF, EGFL7, SGK1, AFAP1L1, MYL9, IGFBP7,
ADGRL4, PDGFRA, ARAP3, NRP1, DDIT4, RGS16, RASGRP3, GJA1, COL1A2, ITGA5, CALCRL, NID2, AQP1, MYCT1, ACVRL1, EMP1, PLK2, PLAU, PPP1R16B, ADM, DUSP6, CCL2, APLN, KIT, PCDH17,
IFITM3, CYP1B1, EGR2, LOX, HLX, TNC, PGF, COL5A2, FSCN1, COL18A1, FBLN2, LPL, SOCS3, LOXL2, COL14A1, SMIM29, PDGFRB, ADAMTS9, TGM2, DYSF, MEF2C, LMO2, ADAMTS4, LDB2, FSTL1,
GASK1B, TGFBI, AEBP1, NOTCH3, GPX3, CAVIN1, CD248, MGP, TM4SF1, HEY1, EBF1, TOX4, MMP14, JAM2, COL6A1, EDNRA, IGF1, CAVIN2, MRTFA, IER3, COL5A1, ITGA6, GATA2, APOE, UNC5B,
HSPB1, PCDH1, CD44, GBP2, ICAM2, FXYD5, C3, SERPINB8, RGS5, SERPINH1, NR4A3, GIMAP6, SLC40A1, TMEM204, S100A6, PRSS23, MEOX1, CEBPD, RCN3, CXXC1, TSPAN18, ANPEP, OLFML3, DPYSL2, TIMP1,
VCAN, HSPA12B, NDRG1, ADGRA2, THY1, GADD45G, RSAD2, VEGFA, CNRIP1, TUBB6, CA2, NELL2, COL8A1, KLF6, MFAP4, PLAUR, ZFP36, SERPINF1, POSTN, ELK3, EFNB2, HMOX1, EHD2, MRC2, KANK3,
PODXL, PDE2A, TNS1, PCOLCE, PROCR, WWTR1, TAL1, PRDM1, HHEX, COLEC11, PTGS2, RHOB, MAFB, DUSP4, SEMA3F, SLCO2A1, PHLDA1, PDK4, LTBP4, IRF8, SOX4, LRIG1, PLPPR3, NRARP, S1PR3,
EPHA2, CEBPB, SH2D3C, TXNIP, ANGPT2, LGALS1, EFNA1, F2R, TNFRSF12A, COL12A1, MXRA8, TNFRSF1B, HECA, MEST, PXMP2, ALPL, TBX3, CRISPLD2, FAM43A, MMP9, SOCS2, DAB2, ACKR3, FZD4
